Organism: Caenorhabditis elegans
Source: Gene Ontology annotations
Aspect: biological process
Evidence codes: IEA electronic annotation

Genes annotated directly (1):
- F19B6.1 (Phosphoribosyltransferase domain-containing protein;Uridine kinase): involved in, IEA

Further genes annotated to more specific terms (5):
- tpk-1 (thiamine pyrophosphokinase 1)
- R12E2.11 (Orotate phosphoribosyltransferase)
- upp-1 (Uridine and thymidine phosphorylase)
- thk-1 (Thymidine kinase)
- B0001.4 (putative uridine-cytidine kinase;uridine/cytidine kinase)

GO term: pyrimidine-containing compound salvage
Any process that generates a pyrimidine-containing compound, a nucleobase, nucleoside, nucleotide or nucleic acid that contains a pyrimidine base, from derivatives of them without de novo synthesis.
Identifier: GO:0008655
Parent terms: is a metabolic compound salvage; is a pyrimidine-containing compound biosynthetic process
Child terms with annotated genes: pyrimidine nucleotide salvage (5); thiamine salvage (1)
